Organism: Homo sapiens
Source: Rat Genome Database disease ontology annotations
Evidence codes: EXP inferred from experiment; IAGP association of genotype and phenotype

Genes annotated directly (1):
- ZNF750 (zinc finger protein 750): EXP from CTD; IAGP from OMIM

Disease: Seborrhea-Like Dermatitis with Psoriasiform Elements
Identifier: DOID:9001638
Parent terms: is a dermatitis
